CTCF ASTROCYTE HG19
Homo sapiens, ChEA3, ENCODE ChIP-seq library

Content: genes bound by the factor in one ENCODE ChIP-seq experiment

Putative targets (1820):
UBE2Q2P1, SEC11A, PRAME, TNPO3, XXYLT1, CELF1, SACK1D, TPH2, COX6C, BCL2L1, GATB, ARHGEF2, ZC3H7A, LY6K, MIR663A, CLU, COG8, RERG, RWDD3, SECISBP2L, SNRPE, HCAR1, ZNF211, LAMB2, IL6R,
NBPF10, TMT1B, SLC16A14, RRP12, PFDN4, RBM34, IL12A, HYAL3, CD24, ZNF746, HLCS, ANKS6, UBE3D, OSBPL7, MKKS, DTWD2, MT1DP, TMEM106A, FEN1, RFK, RTN4R, DRC2, RPL23A, DHRS13, BAK1,
GATAD1, ZNF638, CLDN1, TSSK6, U2AF2, ZNF502, EPRS1, R3HCC1, GPATCH2, MYOF, SYS1, CCDC142, OTUD3, YTHDC2, SUGT1P3, ALKBH2, LUC7L2, AADAT, CHMP5, FBXW5, UBA6, IRAK2, PRSS30P, ROR1, ARL2-SNX15,
CDC37L1, CLCF1, RAB32, LAMA4, ATN1, CISD3, PRMT7, PCDHGA5, TRAM1L1, SRF, METTL2A, ESS2, ZNF594, VPS8, NCKAP5, PMPCB, ECSIT, SLC60A2, ROR2, PAICS, CATSPERT, CMTM4, SPG11, FAF2, ANXA5,
SEC14L1, FAM162A, BBS10, STIP1, RAB24, GUSBP4, TONSL, TUBGCP5, ACOT13, DDX49, CD274, MIR3648-1, MELTF-AS1, UBQLN4, CCDC144CP, SLAIN2, BDH2, MEST, NLE1, MCM3AP-AS1, MRPL58, SNAR-G2, IRAK4, TRIM3, TRIOBP,
STEAP1, NCOA3, MKNK2, ALKBH5, CDKN2C, DPYSL3, DPH7, SAE1, KCTD18, TNIK, BRAT1, TSEN2, TRPC4AP, VTA1, PCDHA13, ALOXE3, P2RY2, CAV1, DCLRE1B, FGFBP2, SLC25A51, COX15, TRMT5, PRDX5, ZNF548,
SHC4, CAMLG, PPP1R9A, MATK, CIB2, PCDHB3, CCDC90B, MSN, ABHD8, RPL7L1, IER5, CASK, ESM1, ZNF425, CALHM5, HMSD, MTHFD1L, ABCC10, DCC, LRRC59, LBR, MYC, PAK2, TNFRSF21, MOB3A,
NFE2L2, ERMN, MRGPRF, COMMD2, UBQLN2, SPECC1, MRPL42, MRM1, IER3, EDAR, BPTF, ARSK, SRSF4, COQ10B, SPOCK1, GINS4, EIF2D, PIGO, TPI1P2, MBTPS2, LINC00254, ZNF767P, NUDT9, IBA57, LRRC4C,
TM4SF1, YKT6, BFSP1, MAP3K20, RPLP0, PEG10, RBM26-AS1, SORCS2, PRCP, MYBL1, SNORD27, TPTE2P1, PLEKHA6, POLR2D, SVIL, SNORD83B, DNMBP, LXN, CCR1, MEGF8, VPS13C, ZNF582, TANK, TMEM44, GTPBP1,
SYS1-DBNDD2, POLR3E, MS4A15, ZNF566, MARCHF2, ABCD2, OXR1, ACP2, SGCD, DAZAP2, GALNT14, HTR1E, ANKRD2, ZNF593, PIK3IP1, KCTD19, DNAJC11, PDS5B, SFI1, PCDHGA2, XKR8, MRPL39, LRIG2, UBXN4, AP4B1,
HM13, PDCD11, JADE1, CFAP73, ODAD4, F3, TRPT1, YME1L1, C1GALT1C1, RADIL, ZCCHC4, MALL, DHX34, LINC00466, HSCB, RUSC2, HADHA, NIPAL3, PDRG1, ATG16L1, CDC42BPG, CT62, IZUMO4, FANCL, STK3,
IFI6, SMARCD1, SCN2A, CCNL2, RPS3A, ZNF814, ZNHIT6, NFYA, BOD1L1, SPATS2, TMF1, LEO1, BIK, FDX1, POPDC1, SLC25A5-AS1, DUSP11, EXTL3, NUP160, GFM1, C1RL, FBXO34, FAM193B, MAT2B, NCOR1,
USP42, ZNF512, HSD17B11, PCTP, HSPH1, HDDC3, HIVEP3, MIR4645, BATF2, ABI2, RND1, BTN2A1, RNF216P1, RINT1, RNF135, RNF141, TMED1, MAPKBP1, NME1-NME2, RSL24D1, ECHDC2, FBXO4, N4BP1, SEMA3E, TPGS2,
ETS2, PLOD3, CSTF2, PIGC, CRISPLD1, SCAMP1, ATP11C, SYCE3, PHKG1, EI24, ARHGAP29, MAP4K5, NDUFB9, SPTSSB, KCNIP2, NTHL1, NKAPP1, TGFBR2, ELAPOR2, FSD1L, CDH12, ZNF585A, METTL14, BIRC2, PCDHGA6,
RNLS, TAMM41, HYCC1, FBXL8, EPHB1, RCAN2, SDF2, SOCS2, EXD3, POLR2C, KRTCAP2, SOCS4, TMEM208, RPL11, MORF4L2, SPIN1, RPL36A, WDR41, CCDC149, PPIL4, SPEF2, TCF12, COMTD1, CRLF3, TXNRD1,
NELFA, GALT, CSTF3, DEF8, UBE2L6, H1-1, PCDHB7, SRSF3, METTL5, PDE4A, TM2D3, C1QBP, FNTB, VIRMA, RAB11A, CPE, ACKR3, PPARG, SLC4A9, ALPL, TCTN3, SPRY4, AP4E1, SGF29, PLXNB3,
BTBD18, UBA6-DT, CCZ1B, WDHD1, FBXO9, EFCAB7, ALG10, CAPN5, ZNF354A, EIF1B, MDC1, ARL2, CDK11B, CES3, SNHG12, DDX46, TMSB4Y, RPL21P28, NCOA7, CXCL2, CALB2, MIF, ATP7A, LZIC, ACTA2,
B4GALNT1, PPP1R14A, SLC35A5, TBX3, SKIC3, FAM199X, PALM3, PDCL3, ITGA1, PPAT, AHCYL1, TNIP3, MKS1, FAM131C, USP4, TATDN1, PPP2CB, STOML2, POLR2J, NOMO1, H2AC6, SLC25A37, CENPV, RNF144A, ENDOG,
NAE1, RBM10, TMED8, SAT1, MRPL1, DTD1, SSBP4, PCDHGB1, WDR5B, KANK1, CAB39, CDC25B, SGPL1, H4C6, MARCHF7, HS3ST1, MINDY2, CORO1C, CCDC127, CBLN2, RUBCNL, EXT2, CARM1, MTMR9, FANCI,
NBN, GPR37L1, CGRRF1, SRSF10, GYS1, GUCY2EP, SOX4, SLC30A9, PRKAB2, APBB1, NMB, KIFBP, PHAX, NONO, EARS2, ANKRD52, SH3GL1, MAST1, UBFD1, RPL26L1, SEMA3G, PARM1, RAB12, CDC27, PF4V1,
PARP3, DIAPH2, EIF2S1, MIF4GD, CH25H, PCDHGB2, CDKN3, FGFR4, TRIM5, PYROXD1, GEM, GGT7, H3C11, EIF5B, TIPARP, LAMC2, CDH9, ULK3, STIM2, BAIAP2L1, MUS81, JAM2, RNU12, IRAG1-AS1, MIR197,
RRS1, WRNIP1, STK4, SLC1A4, ANKRD45, CUL5, TCERG1, SNCA, PRSS50, GSS, GTSE1, MRPS18C, API5, U2AF1, RAD52, MRPS30, RPL24, ATAD2B, CRACR2A, EXOSC1, ABR, GSTA4, TMOD3, ADAMTS17, TMCO1,
HYOU1, MYO1D, CBLL1, TPPP3, C2CD4A, BICDL3P, TMEM221, PLPP6, DPY19L1, DECR2, ACTR6, NOAZFP, ALG5, TLCD1, ZNF843, ASF1A, F5, SLC39A1, SNORD96A, CEP20, REXO2, GYG1, MIR1322, MED4, RIGI,
SLC48A1, FITM2, ALG10B, NADK2, KCTD8, SNORD105, VPS37D, SNX18, ZNF256, PLK2, ARIH2, EPB41L4A-AS1, FARP1, MAP2K1, TREX1, CAVIN4, TSPAN6, YDJC, EIF3F, FBXO42, REPS1, KIF20B, PLPP3, PPA2, SLITRK6,
NCKIPSD, ZDHHC5, MYLIP, NAA16, OPA1, TP53RK, MLLT11, ZRANB2, FAM225A, GDF15, DIP2B, HEATR1, RBM47, SRRM3, ACYP2, TSFM, SIRT4, PDZD9, PAFAH2, TMEM106C, MINAR1, PCDH15, NOB1, ZFP36L1, GUSBP1,
MRPL34, PKIG, GLUD2, WDR33, TMEM41A, CLPB, NDUFB10, MIR152, GPR3, H3C6, SV2B, ANKRD39, LIN9, CFL1P1, ZSCAN29, ANXA7, CEBPB, TLR6, NFKBIA, CASP7, GLB1L3, TMEM175, GOT2, NUP107, SIKE1,
SLC13A5, SLC38A6, PPARD, EIF2B4, NRTN, SNORD42B, SCARA5, ATP5MK, XTBD1, CMPK1, AZI2, ST3GAL5, ZNF611, TP53I11, GRIN3B, BCAS4, TRAM1, RBM15B, NSMCE4A, LIN7C, TNR, BEND3, IER2, SH3RF1, DDOST,
RBM17, PCDHGA11, USP15, USP51, ROM1, ACIN1, RUFY2, UQCRQ, ZNF829, TMEM134, DGKA, PSMD6, TGM2, ITM2C, ZNF324, ZNF772, RMDN1, ZNF689, PCDHB5, CCDC83, STAG1, ITPR1, FTCDNL1, FBXO43, GLIPR1L2,
PIN1, SMTNL2, NSMCE1, ANKRD18DP, DIRC3, EXD1, POLR2J4, MYBBP1A, RIF1, EOMES, ZNF785, THOC2, INKA2, RPIA, CERCAM, PLSCR3, ZBBX, UTP25, RSPH4A, ZNF518A, APC, HECW2, FAM66B, RUBCN, LSM11,
ZNF438, MIR4729, SLC35B2, NDUFB11, NTRK3, RNF224, NIP7, ISG20, NOP10, MYSM1, ATMIN, CNPY1, PPME1, HOXB5, PDSS2, ZNF280C, MRPS33, LRRC20, TUFM, EIF1B-AS1, HMOX1, ZNF83, FAM171A2, SETDB2, NR2C1,
VEZT, NMUR1, EXOSC8, APBB2, IARS1, MAP2K7, RPS20, SF3A3, CHAC2, GHITM, SPATA20, MELTF, PTP4A2, KLF3-AS1, BAG1, SNHG20, POLR1F, C1QL4, RBM15, MICAL1, MIR1182, CDKN2AIP, TOMM20L, GLI3, RPRM,
ALG13, PRPF18, EPHA1, MYH7B, GTF2H2C_2, WDR83OS, ZNF555, FXR1, GRK2, AFF1, SLCO4C1, CDS2, TMEM41B, CENPP, JAK2, SETDB1, EIF4EBP3, TMEM50B, SLC37A4, MMAA, NRG2, COL21A1, TRIM41, ABCA17P, PHLDA1,
SRP9, KCTD6, PSD3, TBPL1, TOMM6, FAF1, HMGB3P1, ZFC3H1, CDCA8, CSPP1, SLC7A11, PABPC4, AKR1B1, UBR2, DOP1A, ITPK1, BICRA, UBXN2B, CCDC63, ZNF341, ASB8, EXOSC6, GDPD2, ACCS, HOXC10,
ACBD7, IQGAP2, C2CD3, HAPLN2, PCDHA10, PPIF, NCEH1, ZNF268, MARVELD2, RPS17, SPP1, PRRC2C, RPL36, STAG2, ABLIM3, TNFAIP3, PPIL6, ADAMTS1, ZNF212, ZNF585B, CASP10, SNU13, MDP1, ARL4A, PANK2,
ANO3, EAF1, ZNF384, SPRYD7, H4C8, P4HTM, IFI35, OMA1, RPS15, TRO, UQCRC1, BBS5, RNF43, SMCP, STYK1, DET1, DYNLL1, NCBP2, ZNF417, EPHA7, SELENOT, PPP1R12A, RFC2, ZNF398, CLTB,
INO80D, PRDX3, BOLL, CDH2, GNG2, SRSF8, WFDC10A, MIR449C, ATXN3, NDUFAB1, ERICH6, POLR2J3, ZNF114, FAM225B, DUSP18, PRELID1, LAMTOR1, MARF1, YLPM1, TAB1, TTC33, TSLIG3C, FANCM, RALA, NDE1,
GNAS, RBM39, RHOJ, SNORD77, MAU2, FUZ, CEP135, EIF3G, FGFR1, RAB3IP, BTBD17, SUPT6H, PCDHGA7, NEURL3, NOL11, EXPH5, ZC3H12C, NSG2, TRAPPC6A, LTV1, CDC123, MIR4657, MRPS2, ARHGAP22, FUNDC1,
PPT1, MAPK14, TTC5, TTLL4, DEF6, SVIP, MAT2A, KHK, VPS13D, ZNF75D, MREG, MRPL38, CNIH1, CEP85, KCNH4, OR2L13, CPNE4, SLC25A4, SGSM3, KDM1A, EID2B, GATA6, KLF5, MTIF3, NKAP,
MAP2, FBXO7, ENTPD6, MIR145, PTPRM, AHSA1, ZNF786, EID2, ADAM17, TBCE, POMT2, IRF9, PGLS, IFFO1, CCDC87, TMEM170A, FAM133B, MAPK8IP3, ZNF691, RUNX1, MIR99AHG, NOC3L, KCNV1, STARD10, TPST1,
APP, TBC1D20, HEBP2, CCDC7, AMFR, HIBCH, RAD51D, LMBR1L, MRPS16, HIC1, PARL, AFG2A, NDUFS4, CRBN, IGBP1, RPL38, SCRN2, SNHG11, SNX19, DMAP1, SLC20A1, SIDT1, EHD1, CPEB3, ITGB3BP,
PCDHB10, MB, ASNSD1, TMEM219, POLDIP3, TSC2, IFIT2, GPRC5A, SCAP, NDUFA6, TIPARP-AS1, CEP120, SCARNA2, MED12L, COG2, LRRC71, PCDHGB3, ZNF490, KDELR1, HELQ, SNAR-G1, CLGN, CCDC144A, CDC73, IPO9,
PRECSIT, NOXA1, VPS18, ANP32B, LMO1, TMBIM6, SNHG7, IDH1, HADHB, RNF7, HAX1, SLC38A5, RP9P, APBA3, TIPRL, DDX18, RRAGA, TFAP4, PYGO2, DYNC2H1, NEDD4, TRIM23, CDIPT, DDX6, POLR3B,
MAP7, FXYD7, NDST3, DHRS7, CLXN, NDUFC2-KCTD14, PCNX1, PPM1F, FAM43A, THOC5, BECN1, MIS18BP1, PTGS2, SNRPF, PCDHGA12, NDUFC2, ZNF248, CAMTA2, PCNA, TMBIM4, ZNF416, THAP8, MIEN1, HSPA2, RNF39,
QDPR, HNRNPU, TATDN3, BCO2, INTS1, TMEM272, TUBGCP6, VPS4A, NOL9, FUCA1, SRSF9, PINK1, B4GALT3, PRR14, PEX1, RPS3, MGAT2, TDRD7, RAB14, NOM1, CATSPERG, ANGPT2, ODAD3, HOOK2, COIL,
PAK6, TMEM18, CADM2, GEMIN4, SH3BGRL3, RRP1, TRAPPC3, MIR4521, MAPT, CLUL1, SEPTIN2, TNS1, TADA2B, PSMB5, RNASE8, CENPF, EMC9, OS9, GPX8, NFKBIL1, CASD1, VCF2, NOL7, GLIPR1L1, HMGA2,
ZDHHC18, NUDT6, ZNF140, PKHD1, MCM6, PCDHA4, TMEM33, GRAMD1C, HBEGF, CD80, RPL36A-HNRNPH2, PDS5A, CCDC69, COQ10A, LRRC36, MARCHF3, PXN, SARAF, IKBKE, RNF216, SLC6A15, EDN2, LINC00102, ANKRD46, ANKRD10,
SPTB, PIP5K1C, UTP3, KAT5, RSF1, TGFB3, CISH, CRKL, COPZ1, ANXA2P2, DAGLA, SNORD1C, MIR100HG, RPP14, BCRP2, CREM, TUBB2A, ZNF783, RBM48, CAB39L, KCNK5, HS1BP3, ZNF3, SLC5A10, EHD2,
TOX4, KCNF1, SNORD49A, SGCE, MIR22, PSMC4, CWC27, HNRNPUL1, RELT, SNRPD1, DDX47, CELF5, TAFA2, GJC3, PPIH, GNAI1, C1S, MYCBPAP, ADSS2, CFAP58, MIR564, ASB6, KRTAP1-1, TAF12, KDM3B,
MIR138-1, AOX1, CHD9, BACE2, CATSPERD, MITD1, ALDH5A1, NDUFV1, BTD, SYCP2L, LIMA1, SLC2A11, ERLIN2, FAM8A1, ZSCAN12, TP53BP2, DENND6B, RARS1, SFN, ALAS1, INPP5E, NEK5, GOSR1, MACROH2A2, RPS19,
MRPL44, IFT46, BNIP1, RGS9, RNF214, GRIK4, WDR70, H4C5, PTPN18, RALGAPA1, NT5DC1, EHD3, FRS3, GCHFR, KCNT1, CSDE1, CATSPER4, ZBTB45, RHOC, ITGA10, CREB3L4, AFMID, GDPD1, DGAT1, ANKRD63,
PPP6C, MTDH, STEAP1B, RPL21, PTPRK, H3C3, STAM2, FGD6, TMC7, LIX1, LRRC8C, MOB1B, FLT3LG, SAAL1, MIR23A, ATAD1, THUMPD1, ZNF266, ASAH1, MTERF1, MIPEP, CENPA, ZNF282, AARS2, USP21,
COPE, AKR1A1, TMBIM1, PARK7, FIBP, PPP1R3A, SLC29A3, CPNE3, ERP29, CCDC6, ADD2, PIPOX, H3C1, RASGEF1C, HIF1AN, XYLB, PSMB4, PSMD11, PBXIP1, SEC62, SRGAP3, PCP4, LIN7B, DCTN1, UBE2O,
SORL1, WDR19, ACBD5, MIR130A, HAUS6, AGO1, ZDHHC1, AASDH, ABCA3, GGACT, SREBF2, EPDR1, CGB2, SNORD52, RNU4ATAC, ST13, NME1, SNX13, FYTTD1, CAPZA2, ABCE1, SIPA1, B3GALNT2, SDC1, SNORA17A,
VPS45, SCAF11, MECR, ODAD1, PTP4A1, PLEKHB2, PKN3, FAM120A, WIPF2, TMEM39B, COG3, TOMM7, MAML2, MIR3939, TAF13, SNX17, PARP1, RGS20, PTGR2, ARL8B, FCHO2, ANTXR1, ZNF554, ATP6V1G2, PSMB7,
TPTE2P6, CPSF1, C1R, NUCKS1, OSGEPL1, LIMK2, SGCZ, TSSK3, FBXL9P, ZC3H10, HACL1, PWWP3B, AGAP2-AS1, CYB561D1, KHDC1, CHGB, FXR2, SNAPIN, ARMCX5-GPRASP2, IGFBP5, OR2K2, ZSCAN21, CDK11A, RPGR, HCN3,
KIAA1328, STEAP2, TMOD4, MIR1260B, PAIP2, CNNM1, ARPC3, ELL3, COMMD6, RCC2, RPL27A, SLC30A5, ARMCX5, ELAVL4, GOLM2, RNF150, AP2A2, FLRT3, NUP43, PCDHGA4, FADS1, EFHD1, MED20, CLDN6, HINT3,
RGPD5, MRPS31, SWAP70, RBPJL, ZNF697, CHCHD5, CGB1, HOXA5, XPNPEP3, TLR10, CLOCK, SLC35E2B, ABCD4, NTRK1, NAPB, FOXA3, POLM, CIAO3, IRS1, TEX261, STOML1, FAM3C, MAP3K6, FAM50B, FAM32A,
LGALS1, BIRC3, ZNF180, RSBN1L, ATP6V0E2, DDX20, RBM19, DOC2GP, PCDHGA10, MDM2, AGFG1, PIR, PCDHGA9, ZCCHC8, FXN, IFT38, SNORA80A, NUS1, P4HA1, CA13, SPOCD1, SCNN1G, RPL3, ZC4H2, TADA1,
TMEM97, HBQ1, PPP2R1A, GGNBP1, DAAM2, IFITM2, YTHDF2, DHX8, SNORD44, GPR156, SLC25A30, CETN4P, UNC50, FBXO6, SCAF8, NUDT21, FAM76A, MMP14, ENOSF1, ACTL8, NR4A3, GPR37, MARCHF5, SCG2, GPR160,
ZNHIT1, ZNF559, MRPL30, CRYBB2P1, ACAT1, PGAM1, UTP23, ADPRS, NECAP2, CCDC144BP, ZDHHC16, BBS12, RHOT2, SLC25A22, LTBP2, AP3M2, PTPRE, OLFML3, ZFP64, ARF4, RPSA, POLR2H, PPP1R15A, SULF2, ZNF106,
LCN10, HTR7, ALCAM, MIR330, CNOT10, SLC25A44, NIPSNAP2, TAF1C, SLC16A9, MAPK1IP1L, RAB21, CCBE1, RAB2B, NLRX1, ZNF568, PLEKHJ1, PFKFB2, DMAC2, FAM66C, FOXD1, TMEM51, METTL6, HERC6, MZT2B, AQR,
ATP6V1D, IGSF9, POFUT3, AAAS, SH3GLB1, MAP6D1, PRDM1, CILK1, SLC9A8, PCDHGA1, PSMC6, EML3, DPP9, EEF2K, RABGGTA, GTPBP10, RUFY4, PCDHGB7, HERC5, UBTD2, ZFAND4, FRA10AC1, LMTK2, ZNF620, RCOR3,
UBAC1, SMARCC2, MED23, TCHP, TLR1, UTP6, RPL26, NCKAP1, ZNF589, SLC25A38, CD8A, ABCA15P, ANKRD31, ATP5ME, RAI1, ZNF607, ZC3H7B, NSL1, MRPL17, ZNF608, PXYLP1, SYNM, TOB2, B3GALT4, LRIF1,
TLE3, ABI1, DAPK3, GRPR, SUFU, KRT20, RAB8A, SLC25A18, NDUFB7, MYO18A, CSK, SREK1IP1, PKNOX2, BARX2, STAU2, HAUS7, MCM10, CYRIB, TMCO6, CCDC59, SPEF1, PHTF2, CREG2, MMP10, PAXBP1,
BYSL, PDGFRL, LRRTM3, GPKOW, BACE1, MED28, RSAD1, MZT2A, ZFP3, NTRK2, NCOA4, ADRM1, DNM1, PLEKHG2, COQ2, GDE1, MIR155HG, CCDC107, ATP6V0D1, SGTA, SLC61A1, SLC19A2, ZBTB6, TRA2B, TOMM22,
MTRF1, ZNF436, TRIP4, SNX1, PFAS, PBLD, TFAM, COL6A4P1, SCO2, IWS1, ADCK5, CDK5RAP3, SLC7A6OS, IGF1R, AANAT, SNORD26, ZBTB33, DPP8, FTSJ3, MYD88, KLHL3, PCDHA3, NKIRAS1, CYB5R4, PUS7L,
COMMD1, TRAF6, USP2, WARS2, CAPN1, GALNT4, LINC00482, PCDHGB5, SSBP1, ATF7IP, STXBP3, EEF1AKMT2, CYBRD1, ZNF551, DNLZ, PCLAF, ZEB2, SLC44A3, OIP5-AS1, RHOT1, WBP2, NAA80, OVCA2, PIGH, SLC14A2,
ALDH7A1, POU2F1, SLC25A45, FJX1, THAP2, RBM45, SLC25A48, MAP4K4, PCDHAC1, HSD3B7, MEAF6, NHLRC1, TRAPPC5, BPGM, PLCB3, MESTIT1, FBXO38, GSTZ1, MIR611, TPD52L1, CFAP184, XPR1, WIF1, SPAST, PLCB2,
CDK17, SNORD50B, IL1RAP, AURKAIP1, GCLM, TOR1AIP2, TM7SF3, MND1, DDX10, PRKCG, ULK2, BTC, SLC27A2, PTPRU, ZNF184, NDUFAF4, GSTM1, PCGEM1, SCN3A, SLC36A1, OCRL, RPL15, FGF1, PCDHB9, TBC1D9B,
GBA1LP, CBR4, SPRYD4, ADM, DENR, TK2, HSD17B6, COA5, BRPF3, GMFB, GTF2H2C, ERMP1, ZNF221, TMEM242, ROBO1, LMBRD1, ZNF765, TYSND1, DAB2, PRICKLE2, DNMT3A, SETD1A, ANKRD6, EDN1, MIR484,
RBBP6, GAA, PCDHGC3, ANKRD20A5P, ALDH6A1, ZNF559-ZNF177, WRAP73, PRPSAP1, ZNF573, NUCB1, TOPORS, SCO1, RAF1, OLFML2A, TFIP11, GLTP, SRXN1, NABP2, MADD, KIFAP3, TRPM8, MASTL, COMMD8, EXOG, NAA20,
SUGP1, TACR1, CHRM5, LPGAT1, PMVK, CDC42SE1, ZC3H13, CHD1L, PPM1H, ALAD, TP53BP1, SERPINE1, ATP5PF, PGBD2, TK1, H4C4, KIF21A, OXTR, MOB3B, WDR75, SFR1, RGPD8, RPP40, FLNB, NUDT22,
ARMC5, CFAP251, RNF123, GSTP1, COX7B, RNF146, RHCG, ZNF674, SNORD111B, LRRC8C-DT, DENND4B, PIH1D2, ZNF34, KIF26B, ECI1, RPL10A, GAPVD1, METTL2B, DYNLT5, FHIP2A
